Organism: Homo sapiens
Source: DSigDB
Evidence: PubChem bioassay activity

Targets (5):
- AR (androgen receptor): AR Potency (uM) 6.43084 uM
- CYP19A1 (cytochrome P450 family 19 subfamily A member 1): Potency 18.8336 uM
- TDP1 (tyrosyl-DNA phosphodiesterase 1): Potency 1.8356 uM; Potency 2.1136 uM
- AHR (aryl hydrocarbon receptor): AhR Potency (uM) 6.94386 uM; Potency 9.4392 uM
- ESR1 (estrogen receptor 1): Potency 21.3138 uM; Ratio Potency (uM) 23.9145 uM

Compound: Acriflavine
